# hemochromatosis type 3

Organism: Xenopus tropicalis
Source: Alliance of Genome Resources disease annotations
Evidence codes: IEA electronic annotation

A hemochromatosis that has material basis in homozygous or compound heterozygous mutation in the TFR2 gene on chromosome 7q22.

Associated genes (1):
- tfr2 (transferrin receptor 2): implicated via orthology, IEA based on TFR2 (Hsa), Tfr2 (Mmu), Tfr2 (Rno), tfr2 (Dre)

Identifier: DOID:0111030
Synonyms: Hemochromatosis due to defect in transferrin receptor 2; hereditary hemochromatosis type 3; HFE3; TFR2-RELATED CONDITION; TFR2-related hemochromatosis
Parent terms: is a hemochromatosis
